flavin reductase (NADH) activity
Pseudomonas aeruginosa PAO1, Gene Ontology annotations

Catalysis of the reaction: a reduced flavin + NAD+ = an oxidized flavin + 2 H+ + NADH.

Identifier: GO:0036382
Parent terms: is a oxidoreductase activity, acting on the CH-NH group of donors, NAD or NADP as acceptor
Aspect: molecular function
Evidence codes: IDA direct assay

Genes annotated directly (1):
- hpaC (4-hydroxyphenylacetate 3-monooxygenase small subunit): enables, IDA PMID:20000468
